congenital nonspherocytic hemolytic anemia 8
Mus musculus, Alliance of Genome Resources disease annotations

A congenital nonspherocytic hemolytic anemia that has material basis in homozygous or compound heterozygous mutation in the UMPH1 gene (NT5C3A) on chromosome 7p14.

Identifier: DOID:0051007
Synonyms: CNSHA8; hemolytic anemia due to P5N deficiency; HEMOLYTIC ANEMIA DUE TO PYRIMIDINE 5' NUCLEOTIDASE DEFICIENCY; Hemolytic Anemia due to Pyrimidine 5-Prime Nucleotidase Deficiency; Hemolytic Anemia due to UMPH1 Deficiency; Hemolytic Anemia due to Uridine 5-Prime Monophosphate Hydrolase Deficiency
Parent terms: is a autosomal recessive disease; is a congenital nonspherocytic hemolytic anemia
Evidence codes: IEA electronic annotation

Associated genes (1):
- Nt5c3 (5'-nucleotidase, cytosolic III): implicated via orthology, IEA based on NT5C3A (Hsa)
